# response to formaldehyde

Organism: Rattus norvegicus
Source: Gene Ontology annotations
Aspect: biological process
Evidence codes: IEP expression pattern

Any process that results in a change in state or activity of a cell or an organism (in terms of movement, secretion, enzyme production, gene expression, etc.) as a result of a formaldehyde stimulus.

Genes annotated directly (3):
- Pdgfra (platelet derived growth factor receptor alpha): involved in, IEP PMID:18045764
- Ca2 (carbonic anhydrase 2): involved in, IEP PMID:17285311
- Mdm2 (MDM2 proto-oncogene): involved in, IEP PMID:18045764

Identifier: GO:1904404
Parent terms: is a response to oxygen-containing compound
